Disease: nephrotic syndrome type 19
Species: Danio rerio
Database: Alliance of Genome Resources disease annotations
Description: A familial nephrotic syndrome that has material basis in compound heterozygous mutation in the NUP160 gene on chromosome 11p11.
Identifier: DOID:0080394
Synonyms: NPHS19; NUP160-related condition
Parent terms: is a autosomal recessive disease; is a familial nephrotic syndrome
Evidence codes: IEA electronic annotation

Associated genes (1):
- nup160 (nucleoporin 160): implicated via orthology, IEA based on NUP160 (Hsa), Nup160 (Dme)
